Phenotype: associated organ
Species: Drosophila melanogaster
Database: FlyBase phenotype annotations (phenotypic class, or the anatomical structure affected)
Description: A cluster of 4-6 sensory neurons of the intercalary segment attached to the basal aspect of neurons belonging to the terminal organ (Schmidt-Ott et al., 1994; Campos-Ortega and Hartenstein, 1997). These neurons have no associated cuticular structure and do not have the typical morphology of bipolar sensory neurons (Campos-Ortega and Hartenstein, 1997).
Identifier: FBbt:00002684
Parent terms: is a embryonic/larval intercalary segment sense organ

Genes whose perturbation gives this phenotype (2):
- btd (buttonhead): btd<XG> PMID:7915837; btd<XG> PMID:28306063
- ems (empty spiracles): ems<3> PMID:7915837; ems<3> PMID:28306063
